Pathway: phosphatidylglycerol degradation
Species: Saccharomyces cerevisiae
Database: YeastCyc, ConsensusPathDB

Genes (1):
- PGC1 (phosphatidylglycerol phospholipase)
